Compound: PD011540
Species: Homo sapiens
Database: Probes & Drugs

Targets (20):
- ALDH1A1 (aldehyde dehydrogenase 1 family member A1): biochemical pActivity 4.62
- AMPC: biochemical pActivity 4.0
- FBXO3 (F-box protein 3): biochemical pActivity 5.2
- FTL (ferritin light chain): biochemical pActivity 4.55
- GAA (alpha glucosidase): biochemical pActivity 4.75
- IDO1 (indoleamine 2,3-dioxygenase 1): biochemical pActivity 4.36
- KDM4E (lysine demethylase 4E): biochemical pActivity 4.7
- L3MBTL1 (L3MBTL histone methyl-lysine binding protein 1): biochemical pActivity 5.7
- MAPK1 (mitogen-activated protein kinase 1): biochemical pActivity 4.8
- MAPT (microtubule associated protein tau): biochemical pActivity 4.75
- MCL1 (MCL1 apoptosis regulator, BCL2 family member): biochemical pActivity 5.67
- NPSR1 (neuropeptide S receptor 1): biochemical pActivity 5.0
- POLB (DNA polymerase beta): biochemical pActivity 4.45
- RECQL (RecQ like helicase): biochemical pActivity 4.6
- RORC (RAR related orphan receptor C): biochemical pActivity 5.28
- SKA: biochemical pActivity 6.13
- TDO2 (tryptophan 2,3-dioxygenase): biochemical pActivity 4.31
- TGR: biochemical pActivity 4.5
- THRB (thyroid hormone receptor beta): biochemical pActivity 4.5
- USP2 (ubiquitin specific peptidase 2): biochemical pActivity 4.7
